Organism: Homo sapiens
Source: Harmonizome dataset CCLE Cell Line Gene Mutation Profiles
Set type: cell line
Association: gene-cell line associations by mutation of gene in cell line
Measurement: gene mutation by hybrid capture sequencing

Genes (90):
- AAK1 (AP2 associated kinase 1)
- ABCC3 (ATP binding cassette subfamily C member 3)
- ADAM28 (ADAM metallopeptidase domain 28)
- ADGRG4 (adhesion G protein-coupled receptor G4)
- AKAP12 (A-kinase anchoring protein 12)
- ALPK1 (alpha kinase 1)
- ASPH (aspartate beta-hydroxylase)
- BRD2 (bromodomain containing 2)
- BRD4 (bromodomain containing 4)
- BTG1 (BTG anti-proliferation factor 1)
- CACNB2 (calcium voltage-gated channel auxiliary subunit beta 2)
- CAMKK2 (calcium/calmodulin dependent protein kinase kinase 2)
- CARD10 (caspase recruitment domain family member 10)
- CDC5L (cell division cycle 5 like)
- CHD1 (chromodomain helicase DNA binding protein 1)
- CLPTM1 (CLPTM1 regulator of GABA type A receptor forward trafficking)
- CLTCL1 (clathrin heavy chain like 1)
- CNTN6 (contactin 6)
- CNTRL (centriolin)
- CSMD3 (CUB and Sushi multiple domains 3)
- CTNNB1 (catenin beta 1)
- CUBN (cubilin)
- DGKG (diacylglycerol kinase gamma)
- EDN1 (endothelin 1)
- ERCC3 (ERCC excision repair 3, TFIIH core complex helicase subunit)
- ETV1 (ETS variant transcription factor 1)
- FLI1 (Fli-1 proto-oncogene, ETS transcription factor)
- FLNB (filamin B)
- FN1 (fibronectin 1)
- FOXP1 (forkhead box P1)
- GLI2 (GLI family zinc finger 2)
- GRIA3 (glutamate ionotropic receptor AMPA type subunit 3)
- GRIN2B (glutamate ionotropic receptor NMDA type subunit 2B)
- GUCY2C (guanylate cyclase 2C)
- HIF1A (hypoxia inducible factor 1 subunit alpha)
- HSP90B1 (heat shock protein 90 beta family member 1)
- ILK (integrin linked kinase)
- IRAK4 (interleukin 1 receptor associated kinase 4)
- ITPR2 (inositol 1,4,5-trisphosphate receptor type 2)
- LETM2 (leucine zipper and EF-hand containing transmembrane protein 2)
- MAML3 (mastermind like transcriptional coactivator 3)
- MAP3K1 (mitogen-activated protein kinase kinase kinase 1)
- MAP3K14 (mitogen-activated protein kinase kinase kinase 14)
- MARK4 (microtubule affinity regulating kinase 4)
- MLLT3 (MLLT3 super elongation complex subunit)
- MYH11 (myosin heavy chain 11)
- MYLK (myosin light chain kinase)
- MYO18B (myosin XVIIIB)
- NCAM1 (neural cell adhesion molecule 1)
- NFIA (nuclear factor I A)
- NPR1 (natriuretic peptide receptor 1)
- NPRL2 (NPR2 like, GATOR1 complex subunit)
- NR1H2 (nuclear receptor subfamily 1 group H member 2)
- PAX3 (paired box 3)
- PCM1 (pericentriolar material 1)
- PDE4DIP (phosphodiesterase 4D interacting protein)
- PDK4 (pyruvate dehydrogenase kinase 4)
- PEAK1 (pseudopodium enriched atypical kinase 1)
- PEX5L (peroxisomal biogenesis factor 5 like)
- PGR (progesterone receptor)
- PIK3C2A (phosphatidylinositol-4-phosphate 3-kinase catalytic subunit type 2 alpha)
- PIK3C2G (phosphatidylinositol-4-phosphate 3-kinase catalytic subunit type 2 gamma)
- PLK3 (polo like kinase 3)
- POU5F1B (POU class 5 homeobox 1B)
- PPARA (peroxisome proliferator activated receptor alpha)
- PPM1E (protein phosphatase, Mg2+/Mn2+ dependent 1E)
- PRKDC (protein kinase, DNA-activated, catalytic subunit)
- PXDN (peroxidasin)
- RECQL4 (RecQ like helicase 4)
- REM1 (RRAD and GEM like GTPase 1)
- RIMS2 (regulating synaptic membrane exocytosis 2)
- ROBO2 (roundabout guidance receptor 2)
- SMAD7 (SMAD family member 7)
- SMURF2 (SMAD specific E3 ubiquitin protein ligase 2)
- STK25 (serine/threonine kinase 25)
- STK31 (serine/threonine kinase 31)
- STRADB (STE20 related adaptor beta)
- TFRC (transferrin receptor)
- TGFB2 (transforming growth factor beta 2)
- TP53 (tumor protein p53)
- TP63 (tumor protein p63)
- TPM4 (tropomyosin 4)
- TRIM36 (tripartite motif containing 36)
- TRIM42 (tripartite motif containing 42)
- TRIP11 (thyroid hormone receptor interactor 11)
- TRPS1 (transcriptional repressor GATA binding 1)
- TTN (titin)
- VEGFC (vascular endothelial growth factor C)
- XIAP (X-linked inhibitor of apoptosis)
- ZNF423 (zinc finger protein 423)

Gene set: HUH6
A immortal human liver-derived cell line cell that has the characteristics: Hepatoblastoma. Said albumin and alpha-fetoprotein producing. (Cell Line Ontology, CLO_0050851)
